Organism: Bos taurus
Source: Gene Ontology annotations
Aspect: biological process
Evidence codes: IEA electronic annotation

Genes annotated directly (1):
- NBN (nibrin): involved in, IEA

Further genes annotated to more specific terms (4):
- ERCC1 (ERCC excision repair 1, endonuclease non-catalytic subunit)
- SLX1A (structure-specific endonuclease subunit SLX1A)
- SLX4 (SLX4 structure-specific endonuclease subunit)
- XRCC3 (X-ray repair cross complementing 3)

GO term: telomere maintenance via telomere trimming
A process that contributes to the maintenance of proper telomeric length and structure via the activation of telomere shortening pathways that compensate telomerase-dependent excessive telomere elongation. Telomere attrition is mediated by a mechanism which involves the generation of single-stranded C-rich telomeric DNA, and the formation and removal of double-stranded telomeric circular DNA (T-circles). Telomere trimming is an independent pathway to recombination-mediated telomere elongation and the well-documented gradual telomere attrition that accompanies cellular replication.
Identifier: GO:0090737
Parent terms: is a telomere maintenance
Child terms with annotated genes: t-circle formation (5)
